Organism: Homo sapiens
Source: miEAA, NPInter precursor

microRNAs (2):
- hsa-mir-320a
- hsa-mir-6838

microRNA set: TDP1
